Set: COLO201
Species: Homo sapiens
Database: Enrichr library DepMap WG CRISPR Screens Broad CellLines 2019
Set type: genes whose CRISPR knockout reduces the fitness of a cancer cell line
Resource: https://depmap.org/

Genes (325):
AAAS, ABT1, ACLY, ACTG1, ACTR3, ADAR, ADAT3, ADNP, ADSS2, ALG12, AMD1, ANKRD52, APOC1, ARID1A, ARID3A, ARPC2, ARSA, ASCL2, ATIC, ATP2B1, ATP6V0D1, ATXN7L3, BBS9, BCCIP, BCL9L,
BET1, BRAF, BRAT1, BSG, BTBD17, BTBD9, BTF3, C16orf86, C19orf25, C19orf67, C1QTNF1, C3orf38, C8orf33, CAB39, CAD, CAMLG, CCDC137, CCDC43, CCNC, CDC25B, CDCA3, CDK4, CDK5RAP3, CEBPB, CENPP,
CEP152, CEP68, CHLSN, CHRND, CHRNG, CIAO2A, CIMIP2A, CIT, CLCC1, CMIP, COIL, COP1, CR1L, CRAMP1, CS, CSDE1, CST2, CST3, CTAGE9, CTBP2, CTC1, CTDSPL2, CTNNB1, CYB5R4, DDRGK1,
DDX19B, DERL2, DET1, DHX29, DLD, DNAJB6, DNAJC21, DPF2, DPH1, DPH2, DROSHA, DUSP4, DYRK1A, E2F1, EAPP, EFR3A, EGLN2, EIF3J, ELAVL1, EML2-AS1, EP300, ESPN, EXOC2, FASN, FBXW11,
FDX1, FECH, FETUB, FLII, FOXA2, FOXL2, FPGS, FRS3, GART, GATAD2A, GEMIN2, GFPT1, GNG3, GOLGA2, GOLGA6B, GOLGA6L10, GOLGA6L6, GRHL2, GSTA1, GUCA1A, GUCA2A, H2AC14, H2BC10, H2BC15, H2BC18,
HDAC4, HEATR3, HES6, HRAS, HSD11B1L, HSPA8, IGSF3, INS, IPPK, IQGAP1, IRF2BP2, IRS2, ITPK1, KCTD10, KLF5, KLHDC8A, KMT2D, KPNA6, KRAS, KRTAP19-3, KRTAP5-9, LARP1, LCMT1, LCN10, LIAS,
LIN54, LINC02875, LMAN2, LYRM2, LYZL4, MAEA, MAP2K1, MBD3L2, MED23, MED24, MED27, MGAT1, MICB, MIMS1, MINDY2, MMACHC, MOK, MRPL51, MT2A, MTHFD1, MTR, MYB, MZF1, NAMPT, NBPF15,
NCR2, NDUFB7, NDUFS8, NEK2, NIBAN2, NIPBL, NISCH, NPM3, NUP37, NUP50, ODR4, OGDH, OGFR, OLIG3, OPRL1, OR1E2, OR4D2, OR4N2, OR4N4, OR6C6, OSBP, PAICS, PAXIP1, PCNX3, PDCD6IP,
PDZK1IP1, PEF1, PEX1, PEX39, PFAS, PFDN4, PGBD2, PLEKHN1, PMM2, PNISR, POTEI, PPIAL4D, PPME1, PPP6R3, PRP4K, PSG8, PSMD9, PSPC1, PTAR1, PTDSS1, PTMA, PTTG1, RAB10, RAC3, RBM15,
RBM33, RBM34, RBX1, RELA, RFK, RHPN1, RPIA, RPL22L1, RPL26L1, RPL35A, RPS10, RRAGC, RREB1, SAMD4B, SAP130, SCRT1, SCYL1, SERINC4, SH3BGRL3, SLC16A3, SLC16A5, SLC1A5, SLC20A1, SLC25A22, SLC2A1,
SLC35G6, SLC38A12, SLC38A2, SLC39A10, SLC3A2, SLC7A1, SNRPB2, SOX10, SOX9, SP1, SP2, SPDYE1, SPEF1, SPHK2, SPRING1, SREK1, STK40, STN1, STRA13, SUPT20H, SYNPO2L, TADA1, TADA2B, TAF13, TAF1A,
TAF5L, TAF6L, TBP, TCF7L2, TIGD1, TIPRL, TMED10, TMED9, TMEM201, TMEM208, TMEM240, TREML2, TRIP6, TRIT1, TRMT1L, TRNP1, TSC2, TTC7A, TUBA3D, TVP23C, TYMS, UAP1, UBE2Z, UBIAD1, UCHL5,
UFSP2, UMPS, UPF3A, USE1, USH1G, USP17L5, UXS1, VAC14, VPS4A, VPS4B, WASF2, WBP1L, WDR48, WDR83OS, WDR86, XYLT2, YME1L1, ZBTB7A, ZBTB7B, ZC3H4, ZFP57, ZNF133, ZNF506, ZNF658, ZNF714
